# Absent antihelix

Organism: Homo sapiens
Source: Human Phenotype Ontology gene annotations

No discernible ridge between concha and triangular fossa and helix.

Genes with this phenotype in their diseases (1):
- RPL10 (ribosomal protein L10): intellectual developmental disorder, X-linked, syndromic 35 (OMIM:300998, 1/2)

Identifier: HP:0011234
Parent terms: is a Abnormal antihelix morphology
